Organism: Homo sapiens
Source: Orphanet rare diseases and associated genes

Associated genes (1):
- CAPN3 (calpain 3): disease-causing germline mutation(s), PMID:20301582

Disease: Calpain-3-related limb-girdle muscular dystrophy R1
A subtype of autosomal recessive limb girdle muscular dystrophy characterized by a variable age of onset of progressive, typically symmetrical and selective weakness and atrophy of proximal shoulder- and pelvic-girdle muscles (gluteus maximus, thigh adductors, and muscles of the posterior compartment of the limbs are most commonly affected) without cardiac or facial involvement. Clinical manifestations include exercise intolerance, a waddling gait, scapular winging and calf pseudo-hypertrophy.
Identifier: ORPHA:267
Parent terms: is a Autosomal recessive limb-girdle muscular dystrophy; is a Qualitative or quantitative defects of calpain
